cytosolic proteasome complex
Homo sapiens, Gene Ontology annotations

A proteasome complex found in the cytosol of a cell.

Identifier: GO:0031597
Parent terms: is a proteasome complex; part of cytosol
Aspect: cellular component
Evidence codes: IDA direct assay; IEA electronic annotation

Genes annotated directly (1):
- UBQLN4 (ubiquilin 4): colocalizes with, IDA PMID:15280365

Genes annotated directly: part of, IEA (4):
IDE, PSMC5, PSMC6, PSMD14
